Organism: Homo sapiens
Source: Human Phenotype Ontology gene annotations

Genes with this phenotype in their diseases (1):
- CILK1 (ciliogenesis associated kinase 1): Cranioectodermal dysplasia 6 (OMIM:621337, 1/1)

Further genes annotated to more specific terms (39):
- ABCA3 (ATP binding cassette subfamily A member 3)
- ADAR (adenosine deaminase RNA specific)
- AGXT (alanine--glyoxylate aminotransferase)
- ATP11A (ATPase phospholipid transporting 11A)
- COL1A1 (collagen type I alpha 1 chain)
- COL5A1 (collagen type V alpha 1 chain)
- COL5A2 (collagen type V alpha 2 chain)
- COQ4 (coenzyme Q4)
- DPP9 (dipeptidyl peptidase 9)
- DSP (desmoplakin)
- ELP1 (elongator acetyltransferase complex subunit 1)
- ETHE1 (ETHE1 persulfide dioxygenase)
- FAM13A (family with sequence similarity 13 member A)
- FUCA1 (alpha-L-fucosidase 1)
- FXN (frataxin)
- IFIH1 (interferon induced with helicase C domain 1)
- KCNQ2 (potassium voltage-gated channel subfamily Q member 2)
- KCNQ3 (potassium voltage-gated channel subfamily Q member 3)
- LSM11 (LSM11, U7 small nuclear RNA associated)
- MUC5B (mucin 5B, oligomeric mucus/gel-forming)
- MVK (mevalonate kinase)
- PARN (poly(A)-specific ribonuclease)
- PAX3 (paired box 3)
- RNASEH2A (ribonuclease H2 subunit A)
- RNASEH2B (ribonuclease H2 subunit B)
- RNASEH2C (ribonuclease H2 subunit C)
- RNU7-1 (RNA, U7 small nuclear 1)
- RPS6KA3 (ribosomal protein S6 kinase A3)
- RTEL1 (regulator of telomere elongation helicase 1)
- SAMHD1 (SAM and HD domain containing deoxynucleoside triphosphate triphosphohydrolase 1)
- SEPTIN9 (septin 9)
- SFTPA1 (surfactant protein A1)
- SFTPA2 (surfactant protein A2)
- SFTPC (surfactant protein C)
- STN1 (STN1 subunit of CST complex)
- TCF4 (transcription factor 4)
- TERC (telomerase RNA component)
- TERT (telomerase reverse transcriptase)
- TREX1 (three prime repair exonuclease 1)

Phenotype: Peripheral cyanosis
Bluish discoloration of the distal extremities in the absence of cold temperature or stress. Peripheral cyanosis can involve hands, fingertips, or toes, and sometimes circumoral and periorbital areas. Mucous membranes are generally not involved.
Identifier: HP:0034033
Parent terms: is a Cyanosis
Child terms with annotated genes: Acrocyanosis (37); Facial cyanosis (2)
